Organism: Drosophila melanogaster
Source: Gene Ontology annotations
Aspect: biological process
Evidence codes: IMP mutant phenotype; NAS non-traceable author statement

Genes annotated directly (21):
- CG5498 (uncharacterized protein): involved in, NAS PMID:25486452
- Chmp1: involved in, NAS PMID:25486452
- CHMP2B: involved in, NAS PMID:25486452
- Hrs (Hepatocyte growth factor regulated tyrosine kinase substrate): involved in, NAS PMID:25486452
- lsn (larsen): involved in, IMP PMID:19571114; NAS PMID:25486452
- Mvb12: involved in, NAS PMID:19571114
- Rab5 (Rab5): involved in, IMP PMID:12876219
- shrb (shrub): involved in, NAS PMID:25486452
- Stam (Signal transducing adaptor molecule): involved in, NAS PMID:25486452
- TSG101 (Tumor susceptibility gene 101): involved in, IMP PMID:19571114; NAS PMID:19571114
- Vps2 (Vacuolar protein sorting 2): involved in, NAS PMID:25486452
- Vps20 (Vacuolar protein sorting 20): involved in, NAS PMID:25486452
- Vps24 (Vacuolar protein sorting 24): involved in, NAS PMID:25486452
- Vps25 (Vacuolar protein sorting 25): involved in, NAS PMID:25486452
- Vps28 (Vacuolar protein sorting 28): involved in, NAS PMID:19571114
- Vps36 (Vacuolar protein sorting 36): involved in, NAS PMID:25486452
- Vps37B (Vacuolar protein sorting 37B): involved in, NAS PMID:19571114
- Vps4 (Vacuolar protein sorting 4): involved in, NAS PMID:25486452
- Vps60 (Vacuolar protein sorting 60): involved in, NAS PMID:25486452
- Vsp37A (Vacuolar protein sorting 37A): involved in, NAS PMID:19571114
- Vta1 (Vesicle trafficking 1): involved in, NAS PMID:25486452

Complexes and other annotated entities (6):
- ESCRT-III complex: involved in, NAS PMID:25486452
- ESCRT-I complex, Vps37B variant: involved in, NAS PMID:19571114
- ESCRT-0 complex: involved in, NAS PMID:25486452
- ESCRT-I complex, Vps37A variant: involved in, NAS PMID:19571114
- VPS4-VTA1 compex: involved in, NAS PMID:25486452
- ESCRT-II complex: involved in, NAS PMID:25486452

GO term: multivesicular body assembly
The aggregation, arrangement and bonding together of a set of components to form a multivesicular body, a type of late endosome in which regions of the limiting endosomal membrane invaginate to form internal vesicles; membrane proteins that enter the internal vesicles are sequestered from the cytoplasm.
Identifier: GO:0036258
Synonyms: multivesicular body biogenesis; MVB biogenesis; MVB formation
Parent terms: is a multivesicular body organization; is a organelle assembly
